Gene set: Rheaume Et al.Nat Commun.35 Retina Mouse
Species: Mus musculus
Database: Enrichr library CellMarker 2024
Set type: marker genes of a cell type
Resource: http://bio-bigdata.hrbmu.edu.cn/CellMarker/

Genes (10):
- Calcb (calcitonin-related polypeptide, beta)
- Itgb5 (integrin beta 5)
- Lingo4 (leucine rich repeat and Ig domain containing 4)
- Nectin4 (nectin cell adhesion molecule 4)
- Npr1 (natriuretic peptide receptor 1)
- Prokr1 (prokineticin receptor 1)
- Ptpn22 (protein tyrosine phosphatase, non-receptor type 22 (lymphoid))
- Rabl3 (RAB, member RAS oncogene family-like 3)
- Snx9 (sorting nexin 9)
- Ttn (titin)
